Organism: Homo sapiens
Source: Harmonizome dataset HMDB Metabolites of Enzymes
Set type: metabolite
Association: protein-metabolite associations by manual literature curation
Measurement: association by literature curation

Genes (34):
- CPT1A (carnitine palmitoyltransferase 1A)
- PNLIP (pancreatic lipase)
- CD36 (CD36 molecule (CD36 blood group))
- LIPA (lipase A, lysosomal acid type)
- DGAT1 (diacylglycerol O-acyltransferase 1)
- DGAT2 (diacylglycerol O-acyltransferase 2)
- APOB (apolipoprotein B)
- MGLL (monoglyceride lipase)
- APOE (apolipoprotein E)
- P4HB (prolyl 4-hydroxylase subunit beta)
- LIPF (lipase F, gastric type)
- MTTP (microsomal triglyceride transfer protein)
- LIPE (lipase E, hormone sensitive type)
- PNPLA3 (patatin like domain 3, 1-acylglycerol-3-phosphate O-acyltransferase)
- MOGAT2 (monoacylglycerol O-acyltransferase 2)
- MOGAT3 (monoacylglycerol O-acyltransferase 3)
- CPT1B (carnitine palmitoyltransferase 1B)
- LIPG (lipase G, endothelial type)
- CES1 (carboxylesterase 1)
- CEL (carboxyl ester lipase)
- LPL (lipoprotein lipase)
- APOC3 (apolipoprotein C3)
- SLC27A1 (solute carrier family 27 member 1)
- LIPC (lipase C, hepatic type)
- PLB1 (phospholipase B1)
- CPT2 (carnitine palmitoyltransferase 2)
- PNLIPRP2 (pancreatic lipase related protein 2 (gene/pseudogene))
- APOA4 (apolipoprotein A4)
- PNLIPRP1 (pancreatic lipase related protein 1)
- MOGAT1 (monoacylglycerol O-acyltransferase 1)
- CETP (cholesteryl ester transfer protein)
- PNPLA4 (patatin like domain 4, phospholipase and triacylglycerol lipase)
- APOA1 (apolipoprotein A1)
- APOA5 (apolipoprotein A5)

Gene set: TG(18:2(9Z,12Z)/24:0/20:3n6)
Link: http://www.hmdb.ca/metabolites/HMDB52489
